proton export across plasma membrane
Candida parapsilosis CDC317, Gene Ontology annotations

The directed movement of hydrogen ions (protons) from inside a cell, across the plasma membrane and into the extracellular region.

Identifier: GO:0120029
Synonyms: hydrogen ion export across plasma membrane
Parent terms: is a export across plasma membrane; is a proton transmembrane transport
Aspect: biological process
Evidence codes: IEA electronic annotation

Genes annotated directly (2):
- CNH1 (Cnh1p): acts upstream of or within, IEA
- PMA1 (H(+)-exporting P2-type ATPase): acts upstream of or within, IEA
